# rantes

Organism: Homo sapiens
Source: Harmonizome dataset GeneRIF Biological Term Annotations
Set type: biological term
Association: gene-biological term associations from literature-supported statements describing functions of genes
Measurement: association by literature curation

Is the quantification of Chemokine (C-C motif) ligand 5, involved in response to infection and inflammation, (Experimental Factor Ontology, EFO_0005117)

Genes (68):
ICAM1, CXCL10, CCR1, CCL4, CD81, IL15, CD40LG, IL17A, CCL2, CXCR4, BDNF, PRKCD, CCR5, CTNNB1, IL6, CXCL1, CYSLTR2, AHR, CXCL12, TPSAB1, CCL3, NFKB1, CD40, KLF13, TNFRSF12A,
CXCL8, IFNG, MAPK1, CCR3, CCL26, CCL11, IL13, IFNB1, NOS2, TNFSF10, MAPK3, CCL5, TNFSF12, CXCL5, ACKR1, PPARG, CCR2, IL4, TBK1, MAPK8, CD209, IL15RA, MMP9, IKBKE, GZMB,
PF4, MAPK14, CXCR1, TNF, TNFSF11, TLR4, CYSLTR1, CX3CL1, HGF, IL18, VCAM1, TGFBR2, MIR21, IDO1, DAXX, IRF3, IL1B, IL10
